HP_ABNORMAL_VISUAL_ELECTROPHYSIOLOGY
Homo sapiens, MSigDB 2026.2.Hs, Human Phenotype Ontology

Abnormal visual electrophysiology

Exact source: HP:0030453

Members (293):
LARGE1, FAM161A, TUBA1A, PDE6G, GUCY2D, NUP54, ZNF699, BEST1, CAPN5, RAB3GAP1, CERKL, RNU6-1, CNGA3, NEK2, IMPDH1, FXN, SLC7A14, RP1L1, RP1, MT-CO3, MT-CO1, TTPA, RIMS1, TTLL5, RBP3,
TNFSF11, TKFC, LRIT3, MOGS, ATP1A3, NMNAT1, WHRN, BBS1, ATXN3, NPHP1, RNU6-9, SNX10, RHO, ALG3, IDH3A, CLCN7, RS1, EPG5, TRPM1, ATF6, BBS2, SNRNP200, CC2D2A, KIF21A, CFAP418,
ARSG, PDE6D, SLC25A22, RDH5, ADAR, NDRG1, RPE65, PPT1, ARL3, TUBB3, USH1G, MT-ND6, CEP19, PRPF3, MYO7A, RNU4-2, PDE6A, HSD17B4, MT-ND4, AGBL5, AAAS, IFT172, RPGRIP1, VSX1, RAB18,
INPP4A, OPN1SW, CDH23, TULP1, ITPR1, GUCA1B, LCA5, TUB, DHDDS, ZNF513, BBIP1, ARL6, ACOX1, SNF8, ATXN1, CACNA2D4, TTC8, COQ8B, MCOLN1, ARL2BP, CEP290, PNPLA6, MPDU1, EMC1, TUBB2B,
SLC25A4, CLN8, MFSD8, ANTXR1, PROM1, MKS1, COL25A1, ELOVL4, CWC27, DRAM2, AHI1, CRB1, SEMA4A, TIMM8A, LZTFL1, BBS12, CRX, NOTCH3, TLCD3B, PRPF4, MFF, PAX6, IFT27, SDCCAG8, OPA1,
OTX2, KIAA1549, LAMA2, KIF3B, OPN1MW, CNGA1, MT-ND1, CYP27A1, BBS10, KLHL7, ARHGEF2, IFT74, GUCA1A, FDXR, IQCB1, MT-CYB, GALC, TOPORS, HGSNAT, DNAJC30, CLRN1, PCARE, GDF6, CEP78, FSD1L,
USH2A, SPG11, RP9, PDE6H, CA4, USP45, PEX1, RGR, IFT88, MT-ND4L, HARS1, EYS, MFRP, GNB5, POC1B, CABP4, KIZ, POLG, ZNHIT3, PRCD, SCLT1, BBS4, AHR, RAB28, RNU6-8,
GRK1, NDUFS2, RDH12, CLCC1, SCAPER, MT-ND5, RNU6-2, TBC1D32, HADHA, PHOX2A, PDE6B, ERCC8, PRPS1, SPATA7, AFG3L2, PRPF6, PRPF31, MAK, IFT140, SUCLA2, UNC119, BBS9, IMPG2, PCDH15, VCAN,
TRIM32, COX6B1, BBS5, RP2, UCHL1, PIEZO2, IFT43, NUP62, SAXO6, CNGB3, DHX38, MT-TS2, PDE6C, CYP4V2, AGK, BBS7, PCYT1A, RPGR, NDUFS4, NRL, WDPCP, POMGNT1, FSCN2, MKKS, RAB3GAP2,
IDH3B, MFN2, ZNF408, ADGRV1, DNM1L, CHM, USH1C, PRPH2, TPP1, GTPBP2, PEX12, RD3, CDHR1, TUBB4B, ROM1, CLN3, LRAT, OSTM1, ABCA4, ERCC6, TUBA4A, MT-ATP6, RNF216, HKDC1, GNAT2,
NR2E3, RDH11, MECR, PSAP, TRIM44, TBC1D20, RAX2, WWOX, FOXC1, AIPL1, POGZ, PLA2G6, CFAP410, ESPN, MT-ND2, TYR, CACNA1F, SSBP1, TIMP3, IMPG1, OFD1, KCNJ13, RDH8, ADAM9, FLVCR1,
REEP6, RLBP1, PRPF8, UBAP1L, ALMS1, SAG, TMEM216, CFAP20, CEP104, ARHGEF18, PDZD7, PITPNM3, OPN1LW, MERTK, ARSA, GJC2, TCIRG1, CNGB1
